# GCM1 (GCM transcription factor 1)

Organism: Homo sapiens
Source: ChEA3 tissue library, circulatory
Content: genes co-expressed with the factor in samples of this tissue

Co-expressed genes (300):
SLITRK2, RP5-928E24.4, HTATSF1P1, CRB1, SLC25A48, LYPD4, EEF1A1P31, Z97634.3, MYO3B, HMGN2P17, GJD2, APOOL, RP11-154D6.2, RP11-113I24.1, SIX3, AC004386.4, OR9Q1, RP11-492D6.3, PCDHA5, ZNF688, MARCHF6, RP1-296G17.3, AC073055.2, LRRC4C, GGT6,
AC013474.4, ABC13-47656900H15.1, CIROZ, ARX, TBR1, GRM3, RP11-629F19.1, AMER3, UBTFL11, AC091493.1, IFNL3P1, RPS3AP46, NEK8, DLX6, TBX6, CTD-2369P2.10, SLC4A1, PLAG1, NMD3, METTL2A, AC013470.8, SLC17A8, BICDL2, PPIL6, CACNA1E,
SLC60A2P1, OR51E2, KAT7, ASIC2, PDZD7, SYT12, KLHDC7A, RP11-354K4.1, KB-1980E6.2, LLNLF-187D8.1, MIX23, UBTFL9, CNOT7, NUTF2, ARHGEF26, RPS13P2, AC006509.7, CNEP1R1, SENP7, CELF5, ARID3A, HNF4A, LIN52, G6PC2, RP11-401N16.2,
FKBP9P1, ADD2, OPRK1, HOMER2, TCF24, ANKRD36BP1, WDR36, NOG, PDGFA, STK31, ZNF99, FAM110D, CNOT9, SLC35F1, RP13-93L13.2, RIPPLY3, DPP6, TTC22, ABC7-42418200C9.1, ZDHHC8BP, FZD5, CICP27, RHOXF2B, RP11-480I12.9, RIC8B,
MIXL1, CTC-479C5.12, ARHGAP44, PNPLA1, FFAR2, ADAM29, ASB8, CPEB1, PCDHB1, MTHFD2P1, PAN3, PPM1N, LDLRAD1, SCYL3, PCNX2, PER2, FAM124A, PATJ, ZNF280B, AARS1P1, ABC12-47043100G14.2, ABHD17AP7, AC003958.6, AC004062.2, AC004866.1,
AC005040.3, AC005042.1, AC005176.1, AC005176.3, AC005178.1, AC005626.3, AC005741.2, AC005777.3, AC005794.1, AC006070.12, AC006133.7, AC006328.1, AC006328.9, AC006335.10, AC006390.4, AC006499.9, AC007115.3, AC007322.1, AC007322.3, AC007322.5, AC007742.3, AC007967.2, AC007967.4, AC008622.1, AC008641.1,
AC008984.7, AC009161.1, LINC03052, AC009237.6, AC009477.7, AC009480.4, AC009491.1, AC009892.2, AC009947.5, AC009969.1, AC010086.5, AC010141.1, AC010141.6, AC010141.8, AC010154.2, AC010518.2, AC010518.3, AC011233.2, AC011380.1, AC012005.2, AC012075.1, AC012363.1, AC013410.2, AC013442.1, AC015818.6,
AC016734.1, AC018696.4, AC018880.1, AC018902.1, AC019185.3, AC022210.1, AC023274.4, AC023274.6, AC024082.3, AC026449.1, AC027124.2, AC027124.3, AC053503.2, AC055866.1, AC062016.3, AC063956.1, AC063956.2, AC068287.1, AC069499.1, AC073130.2, AC073464.6, AC078974.2, AC087499.8, AC087651.1, AC090955.5,
AC091069.1, AC091304.1, AC092170.1, AC092601.1, AC092628.3, AC097463.2, AC097499.2, AC098784.1, AC103563.3, AC103563.6, AC104581.1, AC105009.1, AC106901.1, AC112719.1, AC114755.2, AC126407.1, AC127391.3, AC133104.2, AC136616.3, AC137675.1, AC138623.1, AC171558.2, ADAM20P3, AF196972.10, AF228730.5,
AF238380.8, AGPAT5P1, AL031601.4, AL049872.1, AL135842.1, AL138751.1, AL158839.1, AL162426.1, AL356135.1, AL591704.7, AL645922.1, AP000244.11, AP000350.8, AP000567.27, AP000648.3, AP000705.6, AP000859.4, AP001506.1, AP001888.1, AP006294.2, AP1B1P2, APOOP3, ARAFP1, ARAFP2, ARAFP3,
ARL2BPP7, ARL2BPP8, ARL5AP1, ATP5MC1P8, ATP6V0E1P4, B3GNT2P1, BCRP9, BNIP3P31, BOD1P2, BOLA3P1, BPY2DP, BRD9P1, BRK1P2, BRWD1P1, BRWD1P2, BTBD7P2, BTG4P1, BUB1P1, C1QL1P1, CDRT15P5, C2orf69P4, CALML5, CDY12P, CDY13P, CDY14P,
CDY15P, CDY17P, CDY19P, CDY1B, CDY23P, CDY2B, CDY5P, CDY8P, CDY9P, CEND1P1, CFTRP3, CH17-132F21.4, CH17-184J24.2, CH17-184J24.3, CH17-184J24.4, CH17-184J24.5, CH17-212P11.6, CH17-212P11.8, CH17-220P3.1, CH17-220P3.2, CH17-220P3.3, CH17-223I5.1, CH17-223I5.10, CH17-223I5.7, CH17-333M13.2
